Organism: Rattus norvegicus
Source: Rat Genome Database disease ontology annotations
Evidence codes: ISO sequence orthology

Genes annotated directly (1):
- Hrob (homologous recombination factor with OB-fold): ISO from ClinVar; ISO from OMIM

Disease: Ovarian Dysgenesis 11
A disease characterized by primary amenorrhea and delayed puberty, with absent ovaries on pelvic ultrasound. Caused by homozygous or compound heterozygous mutation in the HROB gene on chromosome 17q21.
Identifier: DOID:9009118
Synonyms: ODG11
Parent terms: is a 46 XX gonadal dysgenesis
